# Semilunar cell - Eye

Organism: Homo sapiens
Source: Enrichr library HuBMAP ASCTplusB augmented 2022
Set type: marker genes of a cell type
Resource: https://hubmapconsortium.github.io/ccf-asct-reporter/

Genes (101):
AC004381.8 ALOX5 ANK3 AP1M2 ARG1 ASIC2 BSPRY C1orf105 C1QTNF4 CALB2 CD24 CENPVL3 CGN CNTNAP2 CRB3 DLGAP3 DSC2 ECEL1P2 EDAR EFNA2 EPB41 ERVFRD-1 ESRP2 FAT2 FIGNL2
FOXO6 FZD10 GABRA3 GADD45G GPR87 GRHL1 GRHL2 GRIA4 HCN4 HIC2 IGFBPL1 IGSF9 ISL1 ITGB6 JPH3 KANK4 KCNB2 KCNH2 KCNK12 KDF1 LEMD1 LMOD2 MAB21L4 MACC1 METTL24
MPP7 MTUS2 MYCL NECTIN4 NODAL NOTUM NPY1R NTN3 OVCH2 OXGR1 PATJ PCDHA11 PCSK1N PIK3C2G PLAAT5 PLPPR3 PLXDC2 PNMT PPP1R1A PROM2 PRR36 PRSS8 RAB25 RASGRP1 RASSF10
RNF2P1 RPRM SACK1B SALL3 SBK1 SELENOV SLC27A6 SLC6A2 SMTNL2 SORCS3 SPECC1 SRRM4 STON2 SYT10 SYT7 TIGD3 TMEM132E TP73 TREML2 TRIML2 UBE2QL1 UNC5C WFIKKN1 WNT10A XKR7
ZNF750
